Organism: Nakaseomyces glabratus CBS 138
Source: Candida Genome Database phenotype annotations

Genes whose perturbation gives this phenotype (2):
- ATP22 (Atp22p): null, haploid, classical genetics, growth defects on nonfermentable carbon sources PMID:38242855
- ATP3 (F1F0 ATP synthase subunit gamma): null, haploid, classical genetics, growth defects on nonfermentable carbon sources PMID:38242855

Further genes annotated to more specific terms (4):
- ICL1 (isocitrate lyase 1)
- CYB2 (L-lactate dehydrogenase (cytochrome))
- ATH1 (alpha,alpha-trehalase ATH1)
- SNF1 (AMP-activated serine/threonine-protein kinase catalytic subunit SNF1)

Phenotype: utilization of carbon source: decreased
The ability to utilize the specified compound as a carbon source.
Child terms with annotated genes: utilization of carbon source: decreased (acetate) (1); utilization of carbon source: decreased (oleic acid) (1); utilization of carbon source: decreased (ethanol) (1); utilization of carbon source: decreased (alpha,alpha-trehalose) (1); utilization of carbon source: decreased (lactate) (1); utilization of carbon source: decreased (trehalose) (1)
